# positive regulation of circadian sleep/wake cycle, sleep

Organism: Mus musculus
Source: Gene Ontology annotations
Aspect: biological process
Evidence codes: IEA electronic annotation; IMP mutant phenotype; ISO sequence orthology

Any process that activates or increases the duration or quality of sleep, a readily reversible state of reduced awareness and metabolic activity that occurs periodically in many animals.

Genes annotated directly (2):
- Adora2a (adenosine A2a receptor): involved in, ISO; IEA
- Opn4 (opsin 4 (melanopsin)): acts upstream of or within, IMP PMID:26320947

Further genes annotated to more specific terms (12):
- Uts2r (urotensin 2 receptor)
- Mtnr1b (melatonin receptor 1B)
- Casp1 (caspase 1)
- Ptger4 (prostaglandin E receptor 4 (subtype EP4))
- Pmch (pro-melanin-concentrating hormone)
- Ghrhr (growth hormone releasing hormone receptor)
- Alb (albumin)
- Ptger3 (prostaglandin E receptor 3 (subtype EP3))
- Uts2 (urotensin 2)
- Ghrh (growth hormone releasing hormone)
- Ghrl (ghrelin)
- Ptger2 (prostaglandin E receptor 2 (subtype EP2))

Identifier: GO:0045938
Synonyms: positive regulation of sleep; up regulation of circadian sleep/wake cycle, sleep; up-regulation of circadian sleep/wake cycle, sleep; upregulation of circadian sleep/wake cycle, sleep
Parent terms: is a positive regulation of circadian rhythm; is a regulation of circadian sleep/wake cycle, sleep; is a positive regulation of behavior
Regulates: positively regulates circadian sleep/wake cycle, sleep
Child terms with annotated genes: positive regulation of circadian sleep/wake cycle, REM sleep (3); positive regulation of circadian sleep/wake cycle, non-REM sleep (9)
